Organism: Danio rerio
Source: Alliance of Genome Resources disease annotations
Evidence codes: IEA electronic annotation

Associated genes (2):
- gsna (gelsolin a): marker via orthology, IEA based on GSN (Hsa)
- gsnb (gelsolin b): marker via orthology, IEA based on GSN (Hsa)

Disease: gas gangrene
A commensal bacterial infectious disease that results in infection, located in muscle tissue, has material basis in Clostridium perfringens, which produce gas that becomes trapped in the infected tissue. Gas gangrene usually develops after injuries or surgery. The infection has symptom large blisters, has symptom pain in the infected area, has symptom myonecrosis, has symptom gas production, and has symptom sepsis.
Identifier: DOID:9159
Synonyms: gas bacillus infection; gas gangrenes; myonecrosis
Parent terms: is a commensal bacterial infectious disease; is a muscle tissue disease; is a Clostridium Infections
